Organism: Rattus norvegicus
Source: miEAA, Cellular miRNAome Highly expressed mature

microRNAs (9):
rno-let-7b-5p, rno-let-7c-5p, rno-let-7f-5p, rno-miR-100-5p, rno-miR-10a-5p, rno-miR-21-5p, rno-miR-22-3p, rno-miR-222-3p, rno-miR-27a-3p

microRNA set: Highly expressed in Myoblast
